cellular response to lead ion
Arabidopsis thaliana, Gene Ontology annotations

Any process that results in a change in state or activity of a cell (in terms of movement, secretion, enzyme production, gene expression, etc.) as a result of a lead ion stimulus.

Identifier: GO:0071284
Parent terms: is a response to lead ion; is a cellular response to metal ion
Aspect: biological process
Evidence codes: IBA biological aspect of ancestor; IMP mutant phenotype

Genes annotated directly (1):
- AT5G06370 (NC domain-containing protein-like protein): acts upstream of or within, IMP PMID:27335453 | involved in, IBA
